SNAI1 (snail family transcriptional repressor 1)
Homo sapiens, ChEA3 tissue library, hematopoietic

Content: genes co-expressed with the factor in samples of this tissue

Co-expressed genes (300):
RHOXF1, PRMT1P1, RP11-618I10.3, RP11-24M17.3, SRC, AC083875.2, RPL35P6, AC074121.4, RP11-790I12.6, RP11-468N14.1, TRGV5, RP11-384L8.2, PNMA8B, BHLHE40, SDCBP2, TPT1P7, COL11A2P1, AL135787.1, FAM8A6P, RP11-212D3.2, RIMBP3B, GADD45B, RPS6KC1, ZC3H12A, IL13RA1,
IER2, PIM3, ANAPC10P1, RLIMP2, NR4A1, XXBAC-B562F10.11, PDZK1P1, IL1RN, MIDN, BRPF3, CTA-313A17.2, ZFP36, CSRNP1, PDK2, NT5CP1, NR4A2, JUNB, KLF7, MAPK7, SGK1, SLC16A2, ASTL, NT5CP2, GZF1, PTGS2,
USP35, PPP1R15A, CDKN1A, RP3-495O10.1, ATF3, TNFAIP3, CH17-472G23.1, HUS1, NR4A3, HNRNPA1P65, UBALD1, IFFO2, FOSL2, CYP2S1, NLRP2B, AC013444.1, OR5B21, TMEM167A, GHRL, HBEGF, CH507-42P11.8, TCEA3, SIGLEC22P, PCYT1B, RIMBP3,
ELF4, ADGRG5, SOCS1, ROGDI, TNF, PTGER4, FOSB, MEF2D, ALMS1P1, KLHL12, ANKRD46, APH1A, KLF6, RP11-182I10.1, TCEAL5, RP11-173M1.5, MTATP6P19, PCDHGA7, JUN, RTP5, MAPK6P3, BCL3, SNAP47, KLF2, MCL1,
CTD-2027G2.1, RP5-1132H15.3, NFKBIA, TRAF4, PLEKHO2, UGT2B28, PFKFB3, MYADM, FBRS, RPL12P24, NEIL2, TRMT1, TEPSIN, CXCL2, GPR183, RAB33A, STX11, CYP3A51P, RALGDS, NSMF, LUZP1, ERF, RP11-170N16.1, AIFM3, DYNLT3P2,
IER5, JUP, ZNF575, KDM6B, GAL3ST2, REXO1, ZNF668, SYN1, RP11-432F4.2, ETV3, NHEJ1, SLC67A1-AS, PPAN-P2RY11, PRMT2IP, AC104634.3, PLEKHM2, ADAM20P1, DLL1, CMPK2, HCAR3, PIP4P1, CIC, PER1, PRSS3P1, S100A13,
NCOR2, OTUD1, RP5-967N21.7, ATP6V1G1P4, EGR3, TAS2R20, TICAM1, RP11-485M7.1, PLAUR, GPR84, BCOR, ATN1, GFRA2, KCNQ1, CLASRP, HOXC8, ALPK2, CXCL8, S100A10, CHMP4B, BRD2, PLEKHO1, SOCS3, RAI1, DCAF15,
PTP4A1, NEU4, SEPTIN8, CDR2, PLK3, HSPA5, PPFIA4, TAMALIN, ARHGDIA, DDAH2, DUSP1, UBALD2, ZDHHC7, METRNL, KLF16, CD83, EFHD2, RGCC, RHOB, BTG2, ETS2, GRINA, CAPNS1, ZNF598, ADM,
HES1, ANAPC2, SLC7A7, MTRNR2L3, PPIF, DNAJB1, NFKBIZ, NOP53, CACYBPP3, RP11-44N12.4, RP11-415I12.1, THBD, GABARAPL1, ZYX, JUND, RNF19B, RP4-665N4.4, ATXN2L, TPM3P2, DUSP8, GNA15, CMTM3, CMTM4, GARIN4, FOXO6,
DAGLA, RIPK2, TMEM219, RAB5C, KCTD17, ZDHHC8, SEZ6L2, TLE3, PHLDA1, KLF4, CCNL1, ZNF385A, UBE2D3P2, STAC3, VIM, LMNA, MARCKSL1, BIN1, AKIRIN1, RP11-1221G12.2, AC092568.1, MAPK8IP3, ABHD17A, FAM120A2P, NRARP,
CCL3L3, ARVCF, WDR45B, SNAPC2, DUSP2, TBKBP1, KIF26B, MAP7D1, FMNL1, PRR14, ATP6V0C, UBC, BTG1, PKMYT1, HSPA1B, CCDC126, DDIT4, C1orf54, GMEB2, EMP1, RP11-12A2.1, SLC2A3, SLC25A25, EMP3, CSNK1D,
PPP1R18, PURB, PDCD1, DUSP5, CXCL3, CDH24, LAPTM5, CPLX1, ANKLE2, GPR174, LIPC, KCTD12, KLHL25, DLG4, MTCH1, PHB1P4, RP11-599B13.8, ACAP3, NLRP3, TRIB1, ARL8A, IL1B, CLCN7, TIGD3, TPT1
